GO term: steryl-sulfatase activity
Species: Homo sapiens
Database: Gene Ontology annotations
Description: Catalysis of the reaction: 3-beta-hydroxyandrost-5-en-17-one 3-sulfate + H2O = 3-beta-hydroxyandrost-5-en-17-one + sulfate.
Identifier: GO:0004773
Synonyms: steryl-sulphatase activity
Parent terms: is a sulfuric ester hydrolase activity
Aspect: molecular function
Evidence codes: EXP inferred from experiment; IEA electronic annotation; TAS traceable author statement

Genes annotated directly (1):
- STS (steroid sulfatase): enables, EXP PMID:10844566; EXP PMID:23466819; TAS PMID:2668275; IEA
